# Recognition and association of DNA glycosylase with site containing an affected pyrimidine

Organism: Rattus norvegicus
Source: Reactome, Enrichment Map gene sets
Note: members projected from human orthologs

Genes (1):
Neil1

Identifier: R-RNO-110328.1
